Organism: Homo sapiens
Source: Enrichr library lncHUB lncRNA Co-Expression
Set type: genes whose expression correlates most with the named gene across public RNA-seq samples
Resource: https://amp.pharm.mssm.edu/lnchub/

Genes (100):
TWIST2 GPX8 FHL3 OR5M10 LOXL2 P3H3 PLEKHO1 C2orf76 PRAF2 CEBPB MEDAG C1R GNG10 CCDC85B RAB3IL1 GFPT2 LOXL1 RRAS COPZ2 ZYX CZIB HS3ST3A1 SOCS5 LSM10 SERPINH1
ARHGAP22 C11orf68 DNAJC25-GNG10 VASN LIN37 EFEMP2 ROR1 JDP2 IFITM3 FAM89B VKORC1 DUSP23 PRXL2C RHEB C1D APOA4 UBE2E2 MYL6B CMTM3 GUK1 CLVS1 BDKRB1 FAM114A1 RHCE COL6A3
RCN3 DGUOK TMEM35B FKBP7 OLFML1 RNF181 RECK CATSPER1 SYDE1 OST4 RGS3 CSF1 CSF3 CALHM2 FAM20C PCOLCE OPN1SW ZNRD2 FAP UBTD1 MMP2 PCGF1 GAS1 CAVIN3 AGBL5
HAS1 IL36B COL6A1 CD248 CRIPT PTGIS RTL8C FAM180A HTRA2 GPX7 NT5DC2 CALM2 CTHRC1 CCIN CERCAM COL6A2 CFB EVA1B TMEM158 CCDC107 MEIKIN P3H1 TIMP1 LGALS1 CLMP

Gene set: LINC01119
